GO term: negative regulation of phosphatase activity
Species: Homo sapiens
Database: Gene Ontology annotations
Description: Any process that decreases the rate or frequency of phosphatase activity. Phosphatases catalyze the hydrolysis of phosphoric monoesters, releasing inorganic phosphate.
Identifier: GO:0010923
Parent terms: is a regulation of phosphatase activity; is a negative regulation of dephosphorylation; is a negative regulation of hydrolase activity
Child terms with annotated genes: negative regulation of phosphatidylinositol-3,4,5-trisphosphate 5-phosphatase activity (1)
Aspect: biological process
Evidence codes: IDA direct assay; IMP mutant phenotype

Genes annotated directly (5):
- MAST3 (microtubule associated serine/threonine kinase 3): involved in, IDA PMID:28167675
- CHP1 (calcineurin like EF-hand protein 1): involved in, IDA PMID:10593895
- ARPP19 (cAMP regulated phosphoprotein 19): involved in, IDA PMID:28167675
- URI1 (URI1 prefoldin like chaperone): involved in, IMP PMID:17936702
- EPM2A (EPM2A glucan phosphatase, laforin): involved in, IDA PMID:18617530

Further genes annotated to more specific terms (1):
MT-RNR1
